Disease: primary autosomal recessive microcephaly 12
Species: Mus musculus
Database: Alliance of Genome Resources disease annotations
Description: A primary autosomal recessive microcephaly that has material basis in homozygous or compound heterozygous mutation in the CDK6 gene on chromosome 7q21.
Identifier: DOID:0070284
Synonyms: CDK6-related condition; MCPH12
Parent terms: is a autosomal recessive primary microcephaly
Evidence codes: IEA electronic annotation

Associated genes (1):
- Cdk6 (cyclin dependent kinase 6): implicated via orthology, IEA based on CDK6 (Hsa)
